# abdominal segment 3

Organism: Drosophila melanogaster
Source: FlyBase phenotype annotations (phenotypic class, or the anatomical structure affected)

Third most anterior segment of the abdomen.

Genes whose perturbation gives this phenotype (20):
- abd-A (abdominal A): abd-A<M1> PMID:7918101; abd-A<C1> PMID:16453832; abd-A<9.22-C1> PMID:16453832; 5 more
- Abd-B (Abdominal B): Abd-B<M8> PMID:7918101
- CycA (Cyclin A): CycA<C8LR1> PMID:12756185
- D (Dichaete): D<10> PMID:8951082
- Ets97D (Ets at 97D): Ets97D<902> PMID:8247539; Ets97D<tne-1> PMID:8247539
- eve (even skipped): eve<1> PMID:10027288
- fs(2)mel3 (female sterile (2) maternal effect lethal 3): fs(2)mel3<3> (maternal effect)
- ftz (fushi tarazu): ftz<13> PMID:9875855
- gcm (glial cells missing): gcm<ΔP1> PMID:11783993
- gt (giant): gt<hs.PC> PMID:1576969
- Hsc70-4 (Heat shock protein 70 cognate 4): Hsc70-4<03550> (maternal effect) PMID:8978055
- kni (knirps): kni<2> PMID:3082519; kni<11> PMID:3082519; kni<8> PMID:2904128
- odd (odd skipped): odd<1>
- Ras85D (Ras oncogene at 85D): Ras85D<05703> PMID:8978043; Ras85D<e2F> PMID:8978043
- Rca1 (Regulator of cyclin A1): Rca1<03300> PMID:12756185
- run (runt): run<28> PMID:3996753; run<VP16.1-506.hs> PMID:9003784
- slp1 (sloppy paired 1): slp1<Δ34B> PMID:7926775
- slp2 (sloppy paired 2): slp2<Δ34B> PMID:7926775
- tll (tailless): tll<1> PMID:3080349
- Ubx (Ultrabithorax): Ubx<bxd-Uab1>; Ubx<bxd-DB6>; Ubx<9.22-C1> PMID:16453832; 21 more

Further genes annotated to more specific terms (93):
- ab (abrupt)
- Acsl (Acyl-CoA synthetase long-chain)
- alb (alberich)
- aos (argos)
- ap (apterous)
- arm (armadillo)
- Asx (Additional sex combs)
- ato (atonal)
- bcd (bicoid)
- bi (bifid)
- btd (buttonhead)
- cnc (cap-n-collar)
- CtsL1 (Cathepsin L1)
- CycE (Cyclin E)
- cype (cyclope)
- Dr (Drop)
- drk (downstream of receptor kinase)
- drl (derailed)
- dsh (dishevelled)
- E(z) (Enhancer of zeste)
- Egfr (Epidermal growth factor receptor)
- egh (egghead)
- en (engrailed)
- esc (extra sexcombs)
- exd (extradenticle)
- Fas3 (Fasciclin 3)
- fs(2)mel2 (female sterile (2) maternal effect lethal 2)
- fs(2)mel4 (female sterile (2) maternal effect lethal 4)
- ftz-f1 (ftz transcription factor 1)
- gsb (gooseberry)
- hh (hedgehog)
- hry (hairy)
- hth (homothorax)
- htl (heartless)
- if (inflated)
- Ino80 (INO80 complex subunit)
- insc (inscuteable)
- kn (knot)
- Kr (Kruppel)
- LanA (Laminin A)
- lola (longitudinals lacking)
- mud (mushroom body defect)
- mys (myospheroid)
- N (Notch)
- nanos (nanos)
- nkd (naked cuticle)
- Nrg (Neuroglian)
- numb (numb)
- oc (ocelliless)
- osk (oskar)
- Pc (Polycomb)
- pck (pickel)
- Pcl (Polycomblike)
- pdm2 (POU domain protein 2)
- pnt (pointed)
- pon (partner of numb)
- por (porcupine)
- Prosbeta6 (Proteasome beta6 subunit)
- psq (pipsqueak)
- ptc (patched)
- pum (pumilio)
- put (punt)
- rho (rhomboid)
- rib (ribbon)
- rl (rolled)
- Sce (Sex combs extra)
- Scm (Sex comb on midleg)
- scw (screw)
- sgg (shaggy)
- smo (smoothened)
- Sos (Son of sevenless)
- spdo (sanpodo)
- spi (spitz)
- Stat92E (Signal-transducer and activator of transcription protein at 92E)
- stau (staufen)
- sub (subito)
- swa (swallow)
- sxc (super sex combs)
- Sxl (Sex lethal)
- Tig (Tiggrin)
- tin (tinman)
- tkv (thickveins)
- tor (torso)
- trx (trithorax)
- tud (tudor)
- upd3 (unpaired 3)
- vah
- vas (vasa)
- vcg
- vls (valois)
- vn (vein)
- vvl (ventral veins lacking)
- wg (wingless)

Identifier: FBbt:00000024
Parent terms: is a anterior abdominal segment
Child terms with annotated genes: embryonic abdominal segment 3 (25); larval abdominal segment 3 (77); adult abdominal segment 3 (15); abdominal 3 dorsal adult muscle precursor cell (1); abdominal 3 lateral adult muscle precursor cell (2); abdominal 3 ventral adult muscle precursor cell (1); abdominal 3 neuroblast NB3-5 (1); abdominal 3 neuroblast NB5-2 (1)
